# regulation of secretion by cell

Organism: Homo sapiens
Source: Gene Ontology annotations
Aspect: biological process
Further genes annotated only to more specific terms: 526
Evidence codes: IEA electronic annotation

Any process that modulates the frequency, rate or extent of secretion by cell.

Genes annotated directly: involved in, IEA (4):
- DRD2 (dopamine receptor D2)
- DRD3 (dopamine receptor D3)
- PRKCA (protein kinase C alpha)
- PRKN (parkin RBR E3 ubiquitin protein ligase)

Identifier: GO:1903530
Synonyms: regulation of cellular secretion
Parent terms: is a regulation of cellular process; is a regulation of secretion
Regulates: regulates secretion by cell
Child terms with annotated genes: regulation of extracellular matrix constituent secretion (8); regulation of glutamate secretion (15); regulation of serotonin secretion (4); regulation of exocytosis (175); regulation of prostaglandin secretion (9); regulation of hormone secretion (243); regulation of neurotransmitter secretion (79); regulation of catecholamine secretion (36); regulation of protein secretion (246); negative regulation of secretion by cell (138); positive regulation of secretion by cell (281); regulation of aspartate secretion (2)
